Gene set: abnormal immune cell physiology
Species: Mus musculus (genes given as human orthologs)
Database: Harmonizome dataset MPO Gene-Phenotype Associations
Description: any functional anomaly of the cells of the immune system (Mammalian Phenotype Ontology, MP_0001819)
Link: http://www.informatics.jax.org/searches/Phat.cgi?id=MP:0001819
Set type: phenotype
Association: gene-phenotype associations from phenotyping studies of knockout mice
Measurement: association by various assays depending on phenotype

Genes (1128):
MR1, ADCYAP1, SELP, IRF5, IL21R, PGAP3, IL25, ERAP1, CTNNB1, CABIN1, MAPKAPK2, GALNT1, AOC3, CRH, MIR223, BIRC6, C5AR1, PLA2G2D, OCA2, RFX5, DOK2, IGHM, CCRL2, RUNX3, CD300LF,
SH3BP2, MAP3K4, CDKN1B, ADAM17, PRKCB, LTB, MEFV, BATF3, S1PR5, PITX3, TNF, PIK3R5, HR, PLCL2, IRAK4, LYN, SPTA1, RNF168, SPPL2A, NCF4, TNFSF14, IL33, TNFRSF13C, TRAF5, RRAS2,
ADA, DMTF1, ICAM1, RABGEF1, SASH3, THBD, TRPM2, NEDD4, CDKN1A, IL2RA, CDH5, DTNBP1, PSMB11, CD79B, CBL, BBS4, MYH9, PTTG1, CXCL10, CLIC4, G6PC2, RAG1, AKR1A1, APOE, FASLG,
CNPY3, DBNL, CLCN3, SDC1, BMPR2, RHOG, MRE11, NFATC2, CD72, NKX2-3, FCER2, FYN, IL12RB2, TNFSF13B, ACP5, PTPN22, CXCL13, CLEC7A, BIRC3, P2RX4, PLAU, HLA-A, NLRP10, SHARPIN, TCF4,
IL4, CYP7B1, IL16, CSF3R, PLCG2, BTK, NDST2, SLC37A4, DNMT3B, ATM, COMMD3-BMI1, CD14, NLRC4, SLC35C1, CCND3, NUP98, CD84, LEP, NFAT5, NHEJ1, PHEX, TPSAB1, DOCK2, BAD, IFNGR2,
BACH2, P2RX7, CDK6, STAT5A, USP4, RC3H1, CD3G, TGM2, PTPRE, SGPL1, SH2D1B, PYCARD, HLA-DQA1, IL2RG, SMPD1, TNIP2, PREX1, NME2, RIF1, MMP12, GADD45A, DTX1, IL10RA, IL2, TLR6,
CXCR2, SLC7A11, NBR1, GIT2, CLK1, PCTP, GRAP, DSG4, SLAMF7, LPAR2, TRAF6, BRAF, ZC3H12A, REG3G, TNFRSF11B, CD86, SPIC, TRAF1, STAT4, PSMB8, BBX, MMP9, CD151, RASSF5, VAV1,
CLCN2, NEDD9, LIF, CD80, PTGER2, CSF3, PTPN13, MARCKSL1, PTGDR, HLA-G, CD300A, FYB1, AHR, PLA2G5, NPC1, FOXP1, PLXNA1, MAP3K14, IRAK2, ID3, TNFRSF21, IL17A, CD68, MDM2, FBLIM1,
BMAL1, MCPH1, GAP43, NLRP3, MMP7, IDO1, TRPV2, ERCC1, KIFAP3, SMAD3, MAN2C1, EVL, MGAT5, CH25H, CCDC86, RHBDD3, LAMA2, MCOLN1, CLCN7, THRB, TANK, PLA2G10, SWAP70, TNFRSF1A, UCP2,
NPY1R, STAT5B, P2RY6, ARHGEF2, IL23R, MYD88, ITGAL, TXNIP, ANPEP, TOX, LRFN2, ITGB3, FLI1, B4GALT1, TACR1, RC3H2, PARP1, CHRNA7, RAC2, MAP2K3, LAT2, ICAM2, TNFSF10, SLPI, CCL13,
NFKBID, DKK3, PRDX1, PDCD1LG2, NRP1, NFIL3, BHLHE40, IL17RB, LEPR, FCGR1A, PAK1, SSTR4, C1QTNF3, ING1, ZBTB7B, FCAMR, MEP1A, ITPKB, ADORA2B, SMAD7, NF1, ABL1, CLEC4D, DHX58, CLPP,
CACNB3, CHRNA4, NPC2, MAPK3, PGLYRP2, IL15, RORC, MYO9B, MIR155, SLC40A1, SERTAD2, CD47, CD276, GON4L, PDLIM2, FCGR2B, ADRB2, FSCN1, GPR183, IFNAR1, CCL3L3, GPR55, PLA2G3, SIRT1, BTLA,
TNFSF4, IL2RB, HSP90AA1, SYTL1, CD3E, CD74, MS4A2, CSPG4, HLA-DQB1, IGHG1, HLA-DMA, SPIB, IL33R, PTGDS, PRKCE, CCR4, FARP2, SFN, IGKC, ITGA6, BCL3, FLG, MFGE8, AICDA, TYROBP,
PRKD2, MTOR, RABGGTA, PIK3AP1, APOBEC3B, ITK, MMP19, CCR2, CD226, ATG16L1, IDUA, CCBE1, RGS1, SEMA4D, KLRK1, TNFRSF1B, FAS, CYBB, JAK1, PILRA, MOG, RIPK2, LBR, TOB2, CASP4,
GAB2, BLNK, NPR1, MAP4K3, SUV39H1, TBX21, SLC29A3, FCGR2A, VAV2, ACKR4, PPP3CB, TERC, BMF, PLD2, PLAC8, PKN1, GADD45G, FLT3LG, IFNG, CXCL6, SKAP2, PSTPIP2, MYC, NFKBIE, ITFG2,
G6PC3, SATB1, ARHGEF5, XRCC5, TNFSF13, FLT1, NLRP1, RNF19B, MDM4, STK4, CLEC4E, MITF, KIT, PIK3CG, MAP2K6, TRIP10, PELI1, IMPDH1, EIF2AK2, MBTPS1, SPN, ATF3, ARHGDIB, F3, KLF13,
CTSE, ICA1, CMA1, LAG3, BCL2A1, TP53BP1, ASH1L, RASGRP3, TAP2, FUS, CD5, MAVS, SIAE, TRAF2, AIM2, MAP3K8, MYSM1, PPBP, GJA1, MCAM, PTPRC, LRRK1, BCL2, ORAI1, IL10,
MMP28, RNF8, MYO1F, CCL1, VDR, MRC1, PIK3CD, RNASEL, CD28, NCEH1, HOXC4, RUNX1, MYCL, CD40, SELENOK, GCNT3, HSPB1, HAVCR2, KDM6B, RELB, ABCA1, TNFRSF14, SIGLEC1, ROCK1, RHBDF2,
WWOX, IGHD, AIRE, HCK, JMJD6, CEBPB, DUSP4, TRPM4, LCP2, IL15RA, CYTIP, PNP, IDO2, ADORA3, SH2D2A, RSAD2, PSMB10, JDP2, STX11, PSME2, RASGRP4, ABCC1, PIP5K1B, TIGIT, STAT6,
PTX3, HDAC6, HMGN5, CAPN1, CD244, PACSIN1, IGLL1, FFAR2, PAWR, SPNS2, LAPTM5, WIPF1, TRADD, PGLYRP1, ESR1, SAC3D1, CD48, GRK6, FCRLB, PPM1D, XPA, TRIM21, LTB4R, IFT38, SUCO,
CCL5, ZNF318, TLR2, MARCHF1, IL9R, MALT1, PCGF2, IL18, PLA2G4A, CD2AP, NCR1, MYBL1, TBK1, PSAP, NOS3, ITGAX, CD8B, STAT3, TNFRSF13B, IL4R, IRF4, CADM1, PLA2G15, ICOS, TYK2,
CTSV, MIR142, IL17F, RGS13, FCER1G, LECT2, H2AX, SARM1, TIMD4, GALC, LAIR1, MMP24, IL1B, CTSK, GPR34, NIPAL3, PVR, MTA2, PTGS2, CRTAM, HPS1, MARCO, KMT2E, TNFRSF4, IL31RA,
APPL1, ITGAM, VAMP8, IL21, GNAI3, SBNO2, BBC3, SPP1, BLM, CSF1, CD7, FOXO3, IL18R1, MDK, PIM1, CR2, SLC4A2, DIAPH1, DHRS4, HVCN1, BCL2L11, TLR9, CYBA, CD83, RAG2,
LY86, CD81, PKNOX1, GPR68, CD247, ARHGAP15, DOK1, IL12A, S1PR2, ST14, CD8A, NLRX1, CD274, COPS6, ERO1A, RO60, MILR1, MADCAM1, POLB, XCR1, ACTN4, SIGLEC9, TAPBP, PPIA, CD79A,
SH2D1A, TREX1, IL7R, CACNB4, EXO1, GZMA, CLEC4F, CD200, LCP1, NFATC2IP, TRAF3IP2, ECM1, IFNB1, CASP9, PDCD1, CISH, CARD11, TNFRSF18, TCF7, EDIL3, DUSP10, GADD45B, PIM2, TUB, FOSL2,
ITGB2, BANK1, ZBTB46, VIM, NFKB1, RGS16, STUB1, CCR1, NDRG1, PLEC, SGMS2, NFKB2, OXSR1, FLT3, STIM1, IL6R, MMP3, RORA, NFKBIA, C3, GZMB, ARHGEF1, TP53BP2, EBF1, CLNK,
HEXB, ETS1, IKZF3, LAT, SCARF1, EGR1, CD70, RGS2, HAVCR1, RCAN1, TRAF3, MTA3, LTBR, SPI1, ITGAD, PTGDR2, CORO1A, LYST, IRAK3, SIRPA, CHI3L1, FUT4, LTA, COL1A1, UNC93B1,
MAP4K5, SEMA4B, LTB4R2, ADCY9, DCSTAMP, RFTN1, ANGPTL2, GBP3, MEPE, MARCHF7, MSR1, CYLD, CTSC, MDC1, SELE, NOS2, KCNN4, CD38, ELF1, LGALS3, TAP1, DLL1, LIMD1, PADI2, IL13RA2,
CD22, ST3GAL4, STING1, B2M, MIR150, MAPK14, TNIP1, PRMT8, SH2B2, CAMK2G, HAX1, ASXL1, GFI1, RASA4, IL20RB, MPO, S100A4, ZAP70, GAPT, LAX1, AVPR1A, IL6ST, RETNLB, ATF2, CNMD,
F2RL1, SQSTM1, TBC1D10C, ATP11C, DCLRE1C, TLR8, SELL, TRIM27, RNF128, PMS2, LGMN, NLRP12, SIGLEC8, XCL1, TESPA1, PRKAB1, UXS1, CLEC6A, CNR2, GPR15, TCIRG1, APLF, PIK3R1, APBA3, TNFSF9,
DSG3, CD93, NEIL3, FGG, ARIH2, TGFB2, VPS54, CCR7, DLK1, SERPINB9, CARD9, GNPTAB, MLKL, RAP1A, PFDN1, PAX5, CCR5, CD36, PRAP1, CD1D, MST1R, CCL11, FNIP1, FCER1A, NOD2,
POU2AF1, FCMR, LIG4, SUCNR1, FKBP11, FLOT1, IL12RB1, FES, CXCL12, TNFSF15, HNRNPLL, IL18RAP, E2F1, C1QBP, SERPINB1, PTPRCAP, ENTPD1, PIGR, CD4, ITGB7, SKIL, CEBPE, MUC5B, BHLHE41, SNX5,
S1PR1, CD44, TLR7, PLAT, LY96, CTSS, CD19, TICAM1, FGFR3, MAPK8, LITAF, PON2, CCDC171, LY75, NCF1, POLM, PLCB2, HRH4, SELPLG, ELANE, SPHK2, ST8SIA1, TLR1, GIMAP4, PPT1,
LSP1, S1PR3, PTN, INPP5D, DAPP1, IRS1, MXD1, NLRP6, IFNGR1, TWSG1, ALOX5AP, MAPK9, BIRC2, ZFP36, POLQ, CIITA, SIT1, PRF1, MTSS1, FASTK, TNFRSF9, CD27, AZI2, IL17RA, PARP14,
DCK, UBE2N, CBLB, DOCK3, SFTPD, CCR3, ARG1, STAT1, THRA, IL5, FADS2, IL6, PECAM1, GSN, PTPN6, DOCK8, AHNAK, CHST4, FOXN1, NCKAP1L, LILRB3, AMPD3, FOS, MBP, TLR4,
PELI3, ARID3A, PPP3CA, EPHB6, REL, IRF8, UNC13D, PADI4, CD37, ABCG1, CHUK, IFITM1, SIGLEC10, TP73, NDFIP1, BCL2L1, JAK3, TPP2, UNG, BAG4, TSPAN32, PARL, CRLF2, PLAUR, CXCL9,
THEMIS, PRKCH, BLOC1S6, CHST2, CLEC9A, CASP2, GBP5, PRKCD, TMEM79, PRKDC, SAMSN1, ANXA1, CXCR3, TAX1BP1, DGKZ, CARMIL2, PPARG, NR3C1, GABPB2, HCLS1, RHOH, HLA-E, CCN3, CD69, FCGRT,
UBD, GPR65, SIGIRR, RXRA, CHD7, MYO6, CCR6, PERP, GPR84, IER3, NOS1, TIPE2, CDKN2C, SYK, IFIH1, GNAI2, POU2F2, ELF4, BCL11B, SPRED1, PTGER4, TLR5, IFI30, AKAP13, B3GNT2,
OTUD7B, MSH2, NLRC5, STK17B, RAB27A, CTTN, TNFRSF25, HCST, IRF2, MERTK, BCR, PTK2B, BCL6, PTGES, ICOSLG, SH2D3C, TRAF4, CASP3, CD300C, BCLAF1, CHRM1, TIRAP, HIVEP3, TLR3, PDE4D,
CBX5, PSTPIP1, CSF2, HRH1, SLAMF1, IL13, MAN2A1, ARRB2, E2F2, HLA-DOA, SKAP1, NFKBIZ, NINJ1, IRF1, VIPR2, SEMA3A, GRN, MMP14, IL23A, TIA1, EBAG9, IFNAR2, TRIB3, LCK, DUSP2,
SLAMF8, BUB1B, GLB1, ST3GAL6, GCNT1, TMEM109, NSMAF, CXCR4, IRF7, MYO1G, TSLP, CRY2, CD40LG, RASGRP1, LY9, NTAN1, ALOX5, ZC3H12D, PTPN9, IL27RA, B3GNT5, POLH, WDR1, C5AR2, IL12B,
ESAM, CYP11A1, STK10, MPP1, LBP, BST1, CCR10, CHRNB2, EIF2AK4, CSF2RB, FPR1, PLG, IKZF1, HNRNPD, SOCS2, RAD50, PDE4B, CMKLR1, TP53, MPZ, CTLA4, FOXQ1, MARK2, MST1, CD180,
RIOX2, ARHGEF6, BATF, CAV1, MAP3K2, SOX13, FOXP3, STAT2, IL13RA1, LILRB4, NOTCH1, ZEB1, NFATC1, C3AR1, JCHAIN, BCL10, FCRLA, PIK3C2A, PRPSAP2, CNN2, SEMA4A, STXBP2, SOCS1, GPSM3, GIMAP1-GIMAP5,
INCA1, CX3CR1, MCL1, RIGI, BLOC1S3, EFS, JUND, F11R, KDM8, GPR132, NOD1, PNLIPRP2, FUT7, MAP4K1, NCOA3, ITGA4, MXI1, BCL6B, IL5RA, MS4A1, PANX1, KSR1, XRCC6, ADGRE1, ADIPOQ,
LCN2, IL1R1, HSD17B11, CAPG, RUVBL2, SLAMF6, DDIT3, PRKCQ, CXCR5, POMT1, FPR2, S100A9, CSF1R, RELA, WAS, HSH2D, FAIM, RPL22, CEBPG, CDH17, ZBTB32, DUSP1, ST6GAL1, NFE2L2, DEF6,
CD200R1, PRAM1, CGAS
